# Noonan syndrome 13

Organism: Homo sapiens
Source: Rat Genome Database disease ontology annotations
Evidence codes: IAGP association of genotype and phenotype

A Noonan syndrome characterized by developmental delay, variably impaired intellectual development, reduced postnatal growth, and craniofacial anomalies that has material basis in heterozygous mutation in the MAPK1 gene on chromosome 22q11.22, where the mutation enhances phosphorylation of the kinase.

Genes annotated directly (1):
- MAPK1 (mitogen-activated protein kinase 1): IAGP from ClinVar; IAGP from OMIM; IAGP from ClinVar PMID:20301303; 1 more

Identifier: DOID:0112161
Synonyms: MAPK1-RELATED CONDITION; NS13
Parent terms: is a autosomal dominant disease; is a Noonan syndrome
